Organism: Homo sapiens
Source: Enrichr library Rare Diseases GeneRIF ARCHS4 Predictions
Set type: genes associated with a disease
Resource: https://www.ncbi.nlm.nih.gov/gene/about-generif

Genes (200):
ABRA, AC013461.1, ACHE, ACTA1, ACTN2, ACTN3, ADSS1, AGL, ALDH4A1, ALPK3, AMPD1, ANKRD2, ANKRD23, APOBEC2, ART1, ART3, ASB10, ASB11, ASB15, ASB2, ASB5, ATP2A1, BIN1, C10orf71, CA3,
CACNA1S, CACNG1, CALML6, CAND2, CASQ1, CAVIN4, CFL2, CH17-472G23.4, CKM, CKMT2, CLCN1, CLIC5, CLTCL1, CMBL, CMYA5, COQ8A, CORO6, COX6A2, CRAT, CSRP3, CYB5R1, DCAF6, DDIT4L, DHRS7C, DUSP13B,
DUSP29, DUSP3, ENO3, ESRRA, FAM47E-STBD1, FBP2, FBXO40, FHL1, FHL3, FITM1, FXYD1, FYCO1, GAMT, GPD1L, GYS1, HJV, HSPB2-C11orf52, HSPB6, HSPB8, IDI2, JPH1, JPH2, KBTBD12, KCNJ12, KIF1C,
KLHL31, KLHL38, KLHL40, KLHL41, LDB3, LDHD, LMCD1, LMOD2, LRRC14B, LRRC2, LRRC20, LRRC39, MACROD1, MB, MSS51, MUSTN1, MYADML2, MYBPC1, MYBPC2, MYF6, MYH1, MYH2, MYH7, MYL1, MYL11,
MYL3, MYLK2, MYO18A, MYO18B, MYOM1, MYOM2, MYOM3, MYOT, MYOZ1, MYOZ3, MYPN, NEB, NFE2L1, NRAP, NT5C1A, OBSCN, OGDH, OPTN, PACSIN3, PDE4DIP, PDLIM3, PEBP4, PERM1, PFKFB1, PFKM,
PGAM2, PGM1, PHKA1, PHYH, PLPP7, POPDC3, PPDPFL, PPP1R1A, PPP1R3A, PPP1R3B, PPP1R3C, PRKAG3, PROB1, PTP4A3, PYGM, RBM24, RORC, RP11-451G4.2, RP11-766F14.2, RP5-966M1.6, RPL3L, RPL7P3, RTN2, RYR1, SCN4A,
SEMA6C, SGCA, SGCG, SH3BGR, SHISA4, SLC25A4, SLN, SMCO1, SMPX, SMTNL1, SMTNL2, SMYD1, SNTA1, SPEG, SRL, SRPK3, STAC3, STBD1, STYXL2, SVIL, SYNM, SYNPO, SYNPO2L, SYPL2, TACC2,
TBX15, TCAP, TCEA3, TMEM38A, TMEM52, TMOD4, TNNC1, TNNC2, TNNI1, TNNI2, TNNT1, TNNT3, TPM2, TRDN, TRIM54, TTN, TXLNB, UCP3, UNC45B, USP13, VGLL2, WI2-1896O14.1, XIRP2, YBX3, YIPF7

Set: Glycogen storage disease type 7
